GO term: defense response
Species: Rattus norvegicus
Database: Gene Ontology annotations
Description: Reactions, triggered in response to the presence of a foreign body or the occurrence of an injury, which result in restriction of damage to the organism attacked or prevention/recovery from the infection caused by the attack.
Identifier: GO:0006952
Synonyms: defence response; physiological defense response
Parent terms: is a response to stress
Child terms with annotated genes: behavioral defense response (49); defense response to nematode (3); defense response to tumor cell (11); respiratory burst involved in defense response (7); inflammatory response (461); cellular defense response (9); defense response to bacterium (311); defense response to fungus (40); defense response to virus (248); defense response to other organism (669)
Aspect: biological process
Further genes annotated only to more specific terms: 1171
Evidence codes: IBA biological aspect of ancestor; IDA direct assay; IEA electronic annotation; ISO sequence orthology; ISS sequence or structural similarity; TAS traceable author statement

Genes annotated directly (9):
- Hspa1b (heat shock protein family A (Hsp70) member 1B): involved in, IDA PMID:11820796
- Tnfrsf1a (TNF receptor superfamily member 1A): acts upstream of or within, ISO | involved in, ISS
- Acod1 (aconitate decarboxylase 1): involved in, IBA; IEA; ISO
- Mfhas1 (multifunctional ROCO family signaling regulator 1): involved in, IEA; ISO
- Hsf1 (heat shock transcription factor 1): involved in, IDA PMID:10959483
- Cst3 (cystatin C): involved in, ISO
- Hspa1a (heat shock protein family A (Hsp70) member 1A): involved in, IDA PMID:11820796
- Np4 (defensin NP-4 precursor): involved in, TAS PMID:7594610; IEA
- Ssc5d (scavenger receptor cysteine rich family member with 5 domains): acts upstream of or within, ISO | involved in, IBA

Genes annotated directly: involved in, IEA (74):
Apobec3 Camp Cd40 Cxcl1 Cxcl10 Cxcl11 Cxcl12 Cxcl13 Cxcl2 Cxcl3 Cxcl6 Cxcl9 Defa24 Defa3 Defa31 Defa5 Defa6 Defa7 Defa8 Defa9 Defal1 Defb1 Defb10 Defb11 Defb14
Defb2 Defb3 Defb37 Defb38 Defb39 Defb4 Defb40 Defb42 Defb47 Defb5 Defb9 Fadd Hck Ifna1 Ifna16l1 Ifna1l1 Ifna2 Ifna4 Ifna4l1 Ifna4l2 Ifna5 Ifnb1 Ifne Ifngr1 Ifnk
Il1rl2 LOC100909643 LOC100912314 LOC100912356 LOC120103158 LOC120103159 LOC120103160 LOC120103163 LOC134487075 LOC134487076 LOC134487077 Lyn Ngp Pf4 Pik3cd Ppbp Ratnp-3b Spag11a Spag11b Spag11bl1 Tbk1 Tgfb1 Tyrobp Was

Genes annotated directly: involved in, IBA (12):
Cybb, Duox1, Duox2, Nox1, Nox3, Nox4, Stat1, Stat3, Stat4, Stat5a, Stat5b, Stat6

Genes annotated directly: acts upstream of or within, ISO (12):
Ccr5, Cd74, Fcgr2b, Irgm, Lsp1, Rela, Tap1, Tapbp, Tlr1, Tlr2, Tlr3, Tnf
